# Advanced sleep phase syndrome familial

Organism: Homo sapiens
Source: Enrichr library Rare Diseases GeneRIF Gene Lists
Set type: genes associated with a disease
Resource: https://www.ncbi.nlm.nih.gov/gene/about-generif

Genes (12):
BMAL1, CLOCK, CRY2, CSNK1D, CSNK1E, FBXL3, GSK3B, NPAS2, PER1, PER2, PER3, RLN3
